Set: PMC4590996 F2
Species: Homo sapiens
Database: Enrichr library PFOCR Pathways 2023
Study: PMC4590996
Set type: genes read from a pathway figure of a published paper
Resource: https://pfocr.wikipathways.org/

Genes (10):
- CD14 (CD14 molecule)
- CD44 (CD44 molecule (IN blood group))
- IRF3 (interferon regulatory factor 3)
- LBP (lipopolysaccharide binding protein)
- MMP13 (matrix metallopeptidase 13)
- MYD88 (MYD88 innate immune signal transduction adaptor)
- TBK1 (TANK binding kinase 1)
- TGFB2 (transforming growth factor beta 2)
- TLR4 (toll like receptor 4)
- TRAF6 (TNF receptor associated factor 6)
